Organism: Drosophila melanogaster
Source: Alliance of Genome Resources disease annotations
Evidence codes: IEA electronic annotation

Associated genes (4):
- CG8026 (uncharacterized protein): implicated via orthology, IEA based on FLX1 (Sce)
- Etf-QO (Electron transfer flavoprotein-ubiquinone oxidoreductase): implicated, CEA (Etf-QO<G65E>) PMID:22580358; CEA (Etf-QO<A68V>) PMID:22580358; CEA (Etf-QO<S104F>) PMID:22580358 | implicated via orthology, IEA based on ETFDH (Hsa), etfdh (Dre)
- Etfb (Electron transfer flavoprotein beta subunit): implicated via orthology, IEA based on ETFB (Hsa)
- wal (walrus): implicated via orthology, IEA based on ETFA (Hsa), etfa (Dre)

Disease: multiple acyl-CoA dehydrogenase deficiency
An inherited metabolic disorder characterized by the body's inability to break down proteins and fats to produce energy. It is a disorder of fatty acid, amino acid, and choline metabolism and has an autosomal recessive inheritance pattern. It has material basis in mutations in the ETFA, ETFB and ETFDH genes. It presents three clinical phenotypes: a neonatal-onset form with congenital anomalies (type I), a neonatal-onset form without congenital anomalies (type II), and a late-onset form (type III). The neonatal-onset forms are usually fatal.
Identifier: DOID:0060358
Synonyms: Electron Transfer Flavoprotein Deficiency; electron transfer flavoprotein ubiquinone oxidoreductase deficiency; ETHYLMALONIC-ADIPICACIDURIA; Ethylmalonic Adipic Aciduria; Ethylmalonic-Adipic Acidurias; MADD
Parent terms: is a mitochondrial metabolism disease; is a amino acid metabolic disorder
